phosphoenolpyruvate carboxykinase activity
Arabidopsis thaliana, Gene Ontology annotations

Catalysis of the reaction: phosphate + oxaloacetate = phosphoenolpyruvate + CO2 + other reaction products.

Identifier: GO:0004611
Parent terms: is a carboxy-lyase activity
Child terms with annotated genes: phosphoenolpyruvate carboxykinase (ATP) activity (2); phosphoenolpyruvate carboxylase activity (4)
Aspect: molecular function
Evidence codes: IEA electronic annotation

Genes annotated directly (2):
- PCK1 (phosphoenolpyruvate carboxykinase 1): enables, IEA
- PCK2 (phosphoenolpyruvate carboxykinase 2): enables, IEA

Further genes annotated to more specific terms (4):
- PPC1 (phosphoenolpyruvate carboxylase 1)
- PPC2 (phosphoenolpyruvate carboxylase 2)
- PPC3 (phosphoenolpyruvate carboxylase 3)
- PPC4 (phosphoenolpyruvate carboxylase 4)
